Organism: Homo sapiens
Source: miEAA, miRTarBase mature

microRNAs (11):
- hsa-miR-181a-5p
- hsa-miR-20a-5p
- hsa-miR-519d-3p
- hsa-miR-122-5p
- hsa-miR-93-5p
- hsa-miR-17-5p
- hsa-miR-219a-2-3p
- hsa-miR-106b-5p
- hsa-miR-374a-5p
- hsa-miR-20b-5p
- hsa-miR-29c-3p

microRNA set: ANKRD13C
